Organism: Homo sapiens
Source: Harmonizome dataset CORUM Protein Complexes
Set type: protein complex
Association: protein-protein complex associations from curated complexes
Measurement: association by literature curation

Genes (44):
- COXFA4 (cytochrome c oxidase associated subunit FA4)
- MT-ND1 (mitochondrially encoded NADH dehydrogenase 1)
- MT-ND2 (mitochondrially encoded NADH dehydrogenase 2)
- MT-ND3 (mitochondrially encoded NADH dehydrogenase 3)
- MT-ND4L (mitochondrially encoded NADH 4L dehydrogenase)
- MT-ND5 (mitochondrially encoded NADH dehydrogenase 5)
- MT-ND6 (mitochondrially encoded NADH dehydrogenase 6)
- NDUFA1 (NADH:ubiquinone oxidoreductase subunit A1)
- NDUFA10 (NADH:ubiquinone oxidoreductase subunit A10)
- NDUFA11 (NADH:ubiquinone oxidoreductase subunit A11)
- NDUFA12 (NADH:ubiquinone oxidoreductase subunit A12)
- NDUFA13 (NADH:ubiquinone oxidoreductase subunit A13)
- NDUFA2 (NADH:ubiquinone oxidoreductase subunit A2)
- NDUFA3 (NADH:ubiquinone oxidoreductase subunit A3)
- NDUFA5 (NADH:ubiquinone oxidoreductase subunit A5)
- NDUFA6 (NADH:ubiquinone oxidoreductase subunit A6)
- NDUFA7 (NADH:ubiquinone oxidoreductase subunit A7)
- NDUFA8 (NADH:ubiquinone oxidoreductase subunit A8)
- NDUFA9 (NADH:ubiquinone oxidoreductase subunit A9)
- NDUFAB1 (NADH:ubiquinone oxidoreductase subunit AB1)
- NDUFB1 (NADH:ubiquinone oxidoreductase subunit B1)
- NDUFB10 (NADH:ubiquinone oxidoreductase subunit B10)
- NDUFB11 (NADH:ubiquinone oxidoreductase subunit B11)
- NDUFB2 (NADH:ubiquinone oxidoreductase subunit B2)
- NDUFB3 (NADH:ubiquinone oxidoreductase subunit B3)
- NDUFB4 (NADH:ubiquinone oxidoreductase subunit B4)
- NDUFB5 (NADH:ubiquinone oxidoreductase subunit B5)
- NDUFB6 (NADH:ubiquinone oxidoreductase subunit B6)
- NDUFB7 (NADH:ubiquinone oxidoreductase subunit B7)
- NDUFB8 (NADH:ubiquinone oxidoreductase subunit B8)
- NDUFB9 (NADH:ubiquinone oxidoreductase subunit B9)
- NDUFC1 (NADH:ubiquinone oxidoreductase subunit C1)
- NDUFC2 (NADH:ubiquinone oxidoreductase subunit C2)
- NDUFS1 (NADH:ubiquinone oxidoreductase core subunit S1)
- NDUFS2 (NADH:ubiquinone oxidoreductase core subunit S2)
- NDUFS3 (NADH:ubiquinone oxidoreductase core subunit S3)
- NDUFS4 (NADH:ubiquinone oxidoreductase subunit S4)
- NDUFS5 (NADH:ubiquinone oxidoreductase subunit S5)
- NDUFS6 (NADH:ubiquinone oxidoreductase subunit S6)
- NDUFS7 (NADH:ubiquinone oxidoreductase core subunit S7)
- NDUFS8 (NADH:ubiquinone oxidoreductase core subunit S8)
- NDUFV1 (NADH:ubiquinone oxidoreductase core subunit V1)
- NDUFV2 (NADH:ubiquinone oxidoreductase core subunit V2)
- NDUFV3 (NADH:ubiquinone oxidoreductase subunit V3)

Gene set: Respiratory chain complex I (holoenzyme), mitochondrial
Link: http://mips.helmholtz-muenchen.de/genre/proj/corum/complexdetails.html?id=178
